Ywhaz
Mus musculus, miEAA, miRTarBase mature

microRNAs (7):
mmu-miR-1950, mmu-miR-22-3p, mmu-miR-223-3p, mmu-miR-451a, mmu-miR-5110, mmu-miR-590-3p, mmu-miR-881-3p
